Organism: Mus musculus
Source: Mouse Genome Informatics, Mammalian Phenotype annotations of single-gene genotypes

Genes whose perturbation gives this phenotype (18):
- Kifbp (kinesin family binding protein): Kifbp<tm1a(KOMP)Wtsi>/Kifbp<tm1a(KOMP)Wtsi>
- Cmip (c-Maf inducing protein): Cmip<tm1a(EUCOMM)Wtsi>/Cmip<tm1a(EUCOMM)Wtsi>
- Polb (polymerase (DNA directed), beta): Polb<tm1a(KOMP)Wtsi>/Polb<tm1a(KOMP)Wtsi>
- Chtop (chromatin target of PRMT1): Chtop<tm1a(EUCOMM)Wtsi>/Chtop<tm1a(EUCOMM)Wtsi>
- Tulp4 (TUB like protein 4): Tulp4<tm1a(KOMP)Wtsi>/Tulp4<+> PMID:38115643
- Traf6 (TNF receptor-associated factor 6): Traf6<tm2a(EUCOMM)Wtsi>/Traf6<tm2a(EUCOMM)Wtsi>
- Dbn1 (drebrin 1): Dbn1<tm1b(KOMP)Wtsi>/Dbn1<tm1b(KOMP)Wtsi>
- Hmgxb3 (HMG box domain containing 3): Hmgxb3<tm1a(EUCOMM)Wtsi>/Hmgxb3<tm1a(EUCOMM)Wtsi>
- Flvcr2 (feline leukemia virus subgroup C cellular receptor 2): Flvcr2<tm1a(EUCOMM)Hmgu>/Flvcr2<tm1a(EUCOMM)Hmgu>
- H13 (histocompatibility 13): H13<tm1b(KOMP)Wtsi>/H13<tm1b(KOMP)Wtsi>
- Nsun2 (NOL1/NOP2/Sun domain family member 2): Nsun2<tm1a(EUCOMM)Wtsi>/Nsun2<tm1a(EUCOMM)Wtsi>
- Cog6 (component of oligomeric golgi complex 6): Cog6<tm1a(EUCOMM)Wtsi>/Cog6<tm1a(EUCOMM)Wtsi>
- Ltap1 (lipid transport auxiliary protein 1): 4933434E20Rik<tm1a(EUCOMM)Wtsi>/4933434E20Rik<tm1a(EUCOMM)Wtsi>
- Cyp11a1 (cytochrome P450, family 11, subfamily a, polypeptide 1): Cyp11a1<tm1b(EUCOMM)Hmgu>/Cyp11a1<tm1b(EUCOMM)Hmgu>
- Actn4 (actinin alpha 4): Actn4<tm1a(EUCOMM)Wtsi>/Actn4<tm1a(EUCOMM)Wtsi>
- Rpgrip1l (Rpgrip1-like): Rpgrip1l<tm1a(EUCOMM)Wtsi>/Rpgrip1l<tm1a(EUCOMM)Wtsi>
- Fut8 (fucosyltransferase 8): Fut8<em1(IMPC)Wtsi>/Fut8<em1(IMPC)Wtsi>
- Capza2 (capping actin protein of muscle Z-line subunit alpha 2): Capza2<tm1b(KOMP)Wtsi>/Capza2<tm1b(KOMP)Wtsi>

Phenotype: thin hypoglossal nerve
slender appearance of the motor nerve which innervates all the intrinsic and all but one of the extrinsic muscles of the tongue
Identifier: MP:0013834
Synonyms: thin CN-XII
Parent terms: is a abnormal hypoglossal nerve morphology
